# campaniform sensillum of ventral radius Sc5

Organism: Drosophila melanogaster
Source: FlyBase phenotype annotations (phenotypic class, or the anatomical structure affected)

Campaniform sensillum of the medial radius on the ventral surface of the adult wing. There are five circular sensilla with low profile and with a socket (type 3), arranged linearly along the medial radius. Each sensillum is around 4.5 micrometers in diameter.

Genes whose perturbation gives this phenotype (1):
- D (Dichaete): D<4> PMID:10852492

Identifier: FBbt:00004351
Synonyms: sensillum campaniformium of ventral radius Sc5
Parent terms: is a campaniform sensillum of ventral radius; part of medial radius
